GLYATL1 (Homo sapiens): relations recorded in curated interaction databases

GLYATL1 interacts with ACE2 (BioGRID) [PMID 37499664]; ACTB (BioGRID) [PMID 33961781]; CRYAA (BioGRID) [PMID 24453475]; DARS2 (BioGRID) [PMID 33961781]; ELAC2 (BioGRID) [PMID 33961781]; HSPD1 (BioGRID) [PMID 33961781].